Organism: Sus scrofa
Source: Gene Ontology annotations
Aspect: biological process
Evidence codes: IEA electronic annotation

Genes annotated directly (2):
- SHCBP1L (SHC binding and spindle associated 1 like): involved in, IEA
- LIG4 (DNA ligase 4): involved in, IEA

Further genes annotated to more specific terms (47):
- ACTL6A (actin like 6A)
- ATM (ATM serine/threonine kinase)
- ATRX (ATRX chromatin remodeler)
- AURKB (aurora kinase B)
- BUB1 (BUB1 mitotic checkpoint serine/threonine kinase)
- C11orf98
- CDK1 (cyclin dependent kinase 1)
- CDK2 (cyclin dependent kinase 2)
- DDX11 (DEAD/H-box helicase 11)
- ERCC1 (ERCC excision repair 1, endonuclease non-catalytic subunit)
- FBXO4 (F-box protein 4)
- FEN1 (flap structure-specific endonuclease 1)
- HNRNPA1 (heterogeneous nuclear ribonucleoprotein A1)
- INO80 (INO80 complex ATPase subunit)
- INO80C (INO80 complex subunit C)
- INO80D (INO80 complex subunit D)
- KAT5 (lysine acetyltransferase 5)
- MAD2L1BP (MAD2L1 binding protein)
- MRE11 (MRE11 homolog, double strand break repair nuclease)
- NABP2 (nucleic acid binding protein 2)
- NCAPD2 (non-SMC condensin I complex subunit D2)
- NCAPH (non-SMC condensin I complex subunit H)
- NFRKB (nuclear factor related to kappaB binding protein)
- NSMCE2 (NSE2 (MMS21) homolog, SMC5-SMC6 complex SUMO ligase)
- NUMA1 (nuclear mitotic apparatus protein 1)
- PARN (poly(A)-specific ribonuclease)
- PML (PML nuclear body scaffold)
- POT1 (protection of telomeres 1)
- PPP1R10 (protein phosphatase 1 regulatory subunit 10)
- PTGES3 (prostaglandin E synthase 3)
- RAD21 (RAD21 cohesin complex component)
- RAD50 (RAD50 double strand break repair protein)
- RTEL1 (regulator of telomere elongation helicase 1)
- SIRT6 (sirtuin 6)
- SKA1 (spindle and kinetochore associated complex subunit 1)
- SKA3 (spindle and kinetochore associated complex subunit 3)
- SLF1 (SMC5-SMC6 complex localization factor 1)
- SLF2 (SMC5-SMC6 complex localization factor 2)
- SLX1A (structure-specific endonuclease subunit SLX1A)
- SLX4 (SLX4 structure-specific endonuclease subunit)
- SMC2 (structural maintenance of chromosomes 2)
- SMC4 (structural maintenance of chromosomes 4)
- TAL1 (TAL bHLH transcription factor 1, erythroid differentiation factor)
- TERF2 (telomeric repeat binding factor 2)
- TFPT (TCF3 fusion partner)
- TNKS (tankyrase)
- TNKS2 (tankyrase 2)

GO term: positive regulation of chromosome organization
Any process that activates or increases the frequency, rate or extent of chromosome organization.
Identifier: GO:2001252
Synonyms: positive regulation of chromosome organisation
Parent terms: is a positive regulation of organelle organization; is a regulation of chromosome organization
Regulates: positively regulates chromosome organization
Child terms with annotated genes: positive regulation of telomere maintenance (26); positive regulation of sister chromatid cohesion (8); positive regulation of mitotic sister chromatid segregation (7); positive regulation of chromatin organization (2); positive regulation of chromosome condensation (4)
